Organism: Dictyostelium discoideum
Source: Gene Ontology annotations
Aspect: molecular function
Evidence codes: IBA biological aspect of ancestor

Genes annotated directly (2):
- DDB_G0279831 (CAMK1 family protein kinase): enables, IBA
- fhkA (FHA domain-containing protein): enables, IBA

GO term: calcium-dependent protein serine/threonine kinase activity
Calcium-dependent catalysis of the reactions: ATP + a protein serine = ADP + protein serine phosphate; and ATP + a protein threonine = ADP + protein threonine phosphate.
Identifier: GO:0009931
Parent terms: is a protein serine/threonine kinase activity
